Organism: Homo sapiens
Source: DisGeNET, curated associations
Class: Sign or Symptom

Associated genes (9):
- ACHE (acetylcholinesterase (Yt blood group)): score 0.30; CTD; 1 papers
- ADORA2A (adenosine A2a receptor): score 0.30; CTD; 1 papers
- ADRB2 (adrenoceptor beta 2): score 0.30; CTD; 4 papers
- ATP7A (ATPase copper transporting alpha): score 0.30; CTD; 1 papers
- CHRM4 (cholinergic receptor muscarinic 4): score 0.30; CTD; 1 papers
- CYP2D6 (cytochrome P450 family 2 subfamily D member 6 (gene/pseudogene)): score 0.30; CTD; 1 papers
- HTR1A (5-hydroxytryptamine receptor 1A): score 0.30; CTD; 1 papers
- SCN8A (sodium voltage-gated channel alpha subunit 8): score 0.30; CTD; 1 papers
- TRH (thyrotropin releasing hormone): score 0.30; CTD; 2 papers

Disease: Persistent Tremor
UMLS: C0234370
